# neurotransmitter uptake

Organism: Bos taurus
Source: Gene Ontology annotations
Aspect: biological process
Evidence codes: IEA electronic annotation

The directed movement of neurotransmitters into neurons or glial cells. This process leads to inactivation and recycling of neurotransmitters.

Genes annotated directly: involved in, IEA (7):
- SLC29A1 (solute carrier family 29 member 1)
- SLC29A2 (solute carrier family 29 member 2)
- SLC6A3 (solute carrier family 6 member 3)
- SLC29A4 (solute carrier family 29 member 4)
- SLC6A11 (solute carrier family 6 member 11)
- SLC1A7 (solute carrier family 1 member 7)
- SLC22A3 (solute carrier family 22 member 3)

Further genes annotated to more specific terms (7):
- SLC6A4 (solute carrier family 6 member 4)
- SLC6A2 (solute carrier family 6 member 2)
- SLC6A1 (solute carrier family 6 member 1)
- SLC22A2 (solute carrier family 22 member 2)
- SLC18A3 (solute carrier family 18 member A3)
- SLC22A1 (solute carrier family 22 member 1)
- SLC18A2 (solute carrier family 18 member A2)

Identifier: GO:0001504
Synonyms: neurotransmitter import
Parent terms: is a neurotransmitter transport; is a import into cell
Child terms with annotated genes: histamine uptake (3); neurotransmitter reuptake (9)
